Organism: Homo sapiens
Source: Enrichr library Rummagene signatures
Set type: gene sets mined from supplementary tables of open-access papers
Resource: https://rummagene.com/

Labelled down (51):
- AAAS (aladin WD repeat nucleoporin)
- ADCY6 (adenylate cyclase 6)
- AK1 (adenylate kinase 1)
- ALYREF (Aly/REF export factor)
- APRT (adenine phosphoribosyltransferase)
- BCAM (basal cell adhesion molecule (Lutheran blood group))
- CANT1 (calcium activated nucleotidase 1)
- DDB1 (damage specific DNA binding protein 1)
- DDB2 (damage specific DNA binding protein 2)
- DUT (deoxyuridine triphosphatase)
- ELL (elongation factor for RNA polymerase II)
- ELOA (elongin A)
- ERCC5 (ERCC excision repair 5, endonuclease)
- FEN1 (flap structure-specific endonuclease 1)
- GPX4 (glutathione peroxidase 4)
- GTF2H1 (general transcription factor IIH subunit 1)
- GTF3C5 (general transcription factor IIIC subunit 5)
- GUK1 (guanylate kinase 1)
- LIG1 (DNA ligase 1)
- NCBP2 (nuclear cap binding protein subunit 2)
- NCBP2L (nuclear cap binding protein subunit 2 like)
- NELFCD (negative elongation factor complex member C/D)
- NFX1 (nuclear transcription factor, X-box binding 1)
- NUDT21 (nudix hydrolase 21)
- PCNA (proliferating cell nuclear antigen)
- POLA1 (DNA polymerase alpha 1, catalytic subunit)
- POLA2 (DNA polymerase alpha 2, accessory subunit)
- POLD3 (DNA polymerase delta 3, accessory subunit)
- POLD4 (DNA polymerase delta 4, accessory subunit)
- POLE4 (DNA polymerase epsilon 4, accessory subunit)
- POLH (DNA polymerase eta)
- POLL (DNA polymerase lambda)
- POLR2A (RNA polymerase II subunit A)
- POLR2I (RNA polymerase II subunit I)
- POM121 (POM121 transmembrane nucleoporin)
- POM121B (POM121 transmembrane nucleoporin B (pseudogene))
- POM121C (POM121 transmembrane nucleoporin C)
- PRIM1 (DNA primase subunit 1)
- RFC2 (replication factor C subunit 2)
- RFC3 (replication factor C subunit 3)
- RFC4 (replication factor C subunit 4)
- RFC5 (replication factor C subunit 5)
- RRM2B (ribonucleotide reductase regulatory TP53 inducible subunit M2B)
- SAC3D1 (SAC3 domain containing 1)
- SNAPC4 (small nuclear RNA activating complex polypeptide 4)
- TAF12 (TATA-box binding protein associated factor 12)
- TK2 (thymidine kinase 2)
- TP53 (tumor protein p53)
- TYMS (thymidylate synthetase)
- XPC (XPC complex subunit, DNA damage recognition and repair factor)
- ZWINT (ZW10 interacting kinetochore protein)

Set: PMC5364060-NIHMS808256-supplement-supp table1.xlsx-LG1 Pathways Down - Genes-DNA Repair
Study: PMC5364060
